dendritic spine organization
Bos taurus, Gene Ontology annotations

A process that is carried out at the cellular level which results in the assembly, arrangement of constituent parts, or disassembly of a dendritic spine. A dendritic spine is a specialized protrusion from a neuronal dendrite and is involved in synaptic transmission.

Identifier: GO:0097061
Synonyms: dendritic spine organisation
Parent terms: is a postsynapse organization; is a neuron projection organization
Child terms with annotated genes: dendritic spine morphogenesis (8); dendritic spine maintenance (1)
Aspect: biological process
Evidence codes: IEA electronic annotation; ISS sequence or structural similarity

Genes annotated directly (3):
- ARF1 (ADP ribosylation factor 1): involved in, ISS
- LGMN (legumain): involved in, IEA
- PICK1 (protein interacting with PRKCA 1): involved in, ISS

Further genes annotated to more specific terms (8):
- DOCK10 (dedicator of cytokinesis 10)
- ZNF365 (zinc finger protein 365)
- EPHB1 (EPH receptor B1)
- CTNND2 (catenin delta 2)
- DLG4 (discs large MAGUK scaffold protein 4)
- SHANK1 (SH3 and multiple ankyrin repeat domains 1)
- CDC42 (cell division cycle 42)
- WASL (WASP like actin nucleation promoting factor)
